Organism: Homo sapiens
Source: Rat Genome Database disease ontology annotations
Evidence codes: EXP inferred from experiment; IAGP association of genotype and phenotype

Genes annotated directly (1):
- CST3 (cystatin C): EXP from CTD; IAGP from OMIM; IAGP from ClinVar PMID:25741868

Disease: age related macular degeneration 11
An age related macular degeneration conferred by variation in the CST3 gene on chromosome 20p11.
Identifier: DOID:0110023
Synonyms: ARMD11
Parent terms: is a age related macular degeneration
